# biological process involved in interaction with symbiont

Organism: Macaca mulatta
Source: Gene Ontology annotations
Aspect: biological process
Evidence codes: IEA electronic annotation

An interaction between two organisms living together in more or less intimate association. The term symbiont is used for the smaller (macro) of the two members of a symbiosis; the various forms of symbiosis include parasitism, commensalism and mutualism.

Genes annotated directly (3):
- DDB1 (damage specific DNA binding protein 1): involved in, IEA
- FN1 (fibronectin 1): involved in, IEA
- CYSRT1 (cysteine rich tail 1): involved in, IEA

Identifier: GO:0051702
Parent terms: is a biological process involved in symbiotic interaction
